# detection of triacyl bacterial lipopeptide (GO:0042495)

Organism: Homo sapiens
Source: miEAA, GO Annotations indirect mature

microRNAs (11):
hsa-miR-101-5p, hsa-miR-105-5p, hsa-miR-106b-5p, hsa-miR-143-3p, hsa-miR-146a-5p, hsa-miR-154-5p, hsa-miR-19a-3p, hsa-miR-19b-3p, hsa-miR-23a-5p, hsa-miR-26b-5p, hsa-miR-335-5p
